Organism: Homo sapiens
Source: DSigDB
Evidence: PubChem bioassay activity

Targets (5):
- CYP3A4 (cytochrome P450 family 3 subfamily A member 4): Potency 5.0119 uM; Potency 10.0 uM; Potency 12.5893 uM
- HPGD (15-hydroxyprostaglandin dehydrogenase)
- CYP2C19 (cytochrome P450 family 2 subfamily C member 19): Potency 7.9433 uM
- CYP1A2 (cytochrome P450 family 1 subfamily A member 2)
- GFER (growth factor, augmenter of liver regeneration)

Compound: naringenin
